GO term: carnosine synthase activity
Species: Bos taurus
Database: Gene Ontology annotations
Description: Catalysis of the reaction: beta-alanine + L-histidine + ATP = carnosine + ADP + phosphate + H+.
Identifier: GO:0047730
Parent terms: is a acid-amino acid ligase activity
Aspect: molecular function
Evidence codes: IBA biological aspect of ancestor; IEA electronic annotation

Genes annotated directly (1):
- CARNS1 (carnosine synthase 1): enables, IEA; IBA
